T0070907
Homo sapiens, DSigDB

Evidence: PubChem bioassay activity

Targets (1):
- CYP3A4 (cytochrome P450 family 3 subfamily A member 4): Potency 1.2589 uM
